Organism: Homo sapiens
Source: Harmonizome dataset HMDB Metabolites of Enzymes
Set type: metabolite
Association: protein-metabolite associations by manual literature curation
Measurement: association by literature curation

Genes (34):
APOA1, APOA4, APOA5, APOB, APOC3, APOE, CD36, CEL, CES1, CETP, CPT1A, CPT1B, CPT2, DGAT1, DGAT2, LIPA, LIPC, LIPE, LIPF, LIPG, LPL, MGLL, MOGAT1, MOGAT2, MOGAT3,
MTTP, P4HB, PLB1, PNLIP, PNLIPRP1, PNLIPRP2, PNPLA3, PNPLA4, SLC27A1

Set: TG(20:2n6/18:4(6Z,9Z,12Z,15Z)/20:4(8Z,11Z,14Z,17Z))
Link: http://www.hmdb.ca/metabolites/HMDB53584
